# positive regulation of cytosolic calcium ion concentration involved in egg activation

Organism: Sus scrofa
Source: Gene Ontology annotations
Aspect: biological process
Evidence codes: IBA biological aspect of ancestor; IEA electronic annotation

The process that increases the concentration of calcium ions in the cytosol after fertilization or the physiological activation of an egg.

Genes annotated directly (2):
- PLCZ: involved in, IBA; IEA
- PLCZ1 (phospholipase C zeta 1): involved in, IBA; IEA

Identifier: GO:0060470
Synonyms: elevation of cytosolic calcium ion concentration involved in egg activation
Parent terms: is a positive regulation of cytosolic calcium ion concentration; part of egg activation
